Organism: Homo sapiens
Source: Harmonizome dataset GeneRIF Biological Term Annotations
Set type: biological term
Association: gene-biological term associations from literature-supported statements describing functions of genes
Measurement: association by literature curation

Genes (173):
ABO, AIRE, ANP32A, APPL1, APPL2, APTR, AR, AUTS2, BCL2L1, BCL6, BCOR, CBX2, CBX4, CBX7, CBX8, CDH1, CDKN1A, CDKN1C, CDKN2A, CDKN2B-AS1, CDYL, CFTR, CHD4, CHD5, CREB1,
CREBZF, CRY1, CTBP1, CTCF, CTNNB1, CTNND2, CXCR4, CYP24A1, CYP7A1, DACT1, DAXX, DKK1, E2F1, EED, EGR1, EGR3, EN1, EN2, EP300, ERBB2, ESR1, ESR2, ESRRA, ESRRG, ETV6,
EWSR1, EZH1, EZH2, FGF2, FLI1, GAD1, GATA1, GRHL2, GSK3B, GTF2H4, GZF1, H3-3A, H4C16, HBG1, HDAC1, HDAC3, HDAC4, HDAC9, HDGF, HELLS, HES1, HIC1, HIF1A, HOTAIR, HOXA6,
HOXA9, HPSE, HSF1, HTT, IFN1@, IFNGR1, IL13, ITGAM, JDP2, KCNIP3, KDM1A, KDM4C, KMT2A, L3MBTL2, LEF1, LINC-PINT, MAPK3, MBD1, MBD2, MBD3, MIR145, MIR210, MIR29C, MSX2, MUC4,
MYC, MYCN, NAB1, NCOA3, NCOR1, NCOR2, NELL1, NFKB1, NR0B1, NR0B2, NR3C1, NR4A1, NRIP1, NUCLEOLIN, PER1, PGR, PHC3, PHF1, PIAS1, PIAS2, PIAS3, POU2F1, PPARG, PRDM14, PRKDC,
PROX1, PTBP1, PTMA, RARA, RBL2, RBPJ, RCOR1, RELA, REST, RNF111, RNF168, RNF8, RUBCNL, RUNX1, RUNX2, SAFB, SERPINF1, SIN3A, SIRT1, SMARCA1, SOX2, SP100, SP7, SRSF9, SS18,
SUB1, SUZ12, TAF10, TBX21, TERT, TFAP2A, THAP7, TLE1, TLX1, TNF, TNRC6A, TP53, TRB, TRIM28, TRIM33, TSG101, USP11, USP7, VDR, WNT1, ZEB1, ZNF133, ZNF350

Gene list: repressive
